# oxidoreductase activity, acting on NAD(P)H

Organism: Gallus gallus
Source: Gene Ontology annotations
Aspect: molecular function
Evidence codes: IBA biological aspect of ancestor; IEA electronic annotation

Catalysis of an oxidation-reduction (redox) reaction in which NADH or NADPH acts as a hydrogen or electron donor and reduces a hydrogen or electron acceptor.

Genes annotated directly (2):
- LOC124417312 (apoptosis-inducing factor 3-like): enables, IBA
- RNLS (renalase, FAD-dependent amine oxidase): enables, IEA; IBA

Genes annotated directly: enables, IEA (7):
- NDUFS8 (NADH:ubiquinone oxidoreductase core subunit S8)
- NDUFS1 (NADH:ubiquinone oxidoreductase core subunit S1)
- NDOR1 (NADPH dependent diflavin oxidoreductase 1)
- NDUFS2 (NADH:ubiquinone oxidoreductase core subunit S2)
- MT-ND4L
- NDUFS3 (NADH:ubiquinone oxidoreductase core subunit S3)
- AIFM1 (apoptosis inducing factor, mitochondria associated 1)

Further genes annotated to more specific terms (43):
AIFM2, CBR3, CRYZ, CYB5R2, CYB5R4, CYBA, DCXR, DM5L, DUOX1, ENOX1, KMO, LOC100857694, LOC112529965, MICAL1, MT-ND1, MT-ND2, MT-ND3, MT-ND4, MT-ND5, MT-ND6, MTRR, NCF1C, NCF2, ND2, ND5,
NDUFA10, NDUFA9, NDUFS7, NDUFV1, NDUFV2, NOS3, NOX1, NOX3, NOX4, NOX5, NQO1, NQO2, POR, PYROXD1, RTN4IP1, TP53I3, VAT1, VAT1L

Identifier: GO:0016651
Parent terms: is a oxidoreductase activity
Child terms with annotated genes: NADH dehydrogenase activity (21); NADPH dehydrogenase activity (6); oxidoreductase activity, acting on NAD(P)H, heme protein as acceptor (6); oxidoreductase activity, acting on NAD(P)H, quinone or similar compound as acceptor (27); oxidoreductase activity, acting on NAD(P)H, oxygen as acceptor (16)
